# eosinophil differentiation

Organism: Homo sapiens
Source: Gene Ontology annotations
Aspect: biological process
Evidence codes: IDA direct assay; IEP expression pattern

The process in which a relatively unspecialized myeloid precursor cell acquires the specializes features of an eosinophil.

Genes annotated directly (3):
- GATA1 (GATA binding protein 1): involved in, IEP PMID:8507862
- LYN (LYN proto-oncogene, Src family tyrosine kinase): involved in, IDA PMID:11823534
- STAT5A (signal transducer and activator of transcription 5A): involved in, IDA PMID:12393707

Further genes annotated to more specific terms (1):
- GATA2 (GATA binding protein 2)

Identifier: GO:0030222
Synonyms: eosinophil cell differentiation
Parent terms: is a granulocyte differentiation; is a cell development
Child terms with annotated genes: eosinophil fate commitment (2)
